orotate phosphoribosyltransferase activity
Xenopus laevis, Gene Ontology annotations

Catalysis of the reaction: orotidine 5'-phosphate + diphosphate = orotate + 5-phospho-alpha-D-ribose 1-diphosphate.

Identifier: GO:0004588
Parent terms: is a pentosyltransferase activity
Aspect: molecular function
Evidence codes: IEA electronic annotation

Genes annotated directly (1):
- umps.L (uridine monophosphate synthetase L homeolog): enables, IEA
